microRNA set: RP11-9G1.3
Species: Homo sapiens
Database: miEAA, NPInter mature

microRNAs (17):
hsa-miR-142-3p, hsa-miR-146a-3p, hsa-miR-146b-5p, hsa-miR-155-3p, hsa-miR-221-3p, hsa-miR-28-3p, hsa-miR-3139, hsa-miR-320b, hsa-miR-342-3p, hsa-miR-361-3p, hsa-miR-382-5p, hsa-miR-5590-3p, hsa-miR-7-2-3p, hsa-miR-708-3p, hsa-miR-7153-5p, hsa-miR-744-3p, hsa-miR-758-3p
